Organism: Homo sapiens
Source: DISEASES (Jensen lab), knowledge channel; confidence from 1 to 5

Genes annotated directly (5):
- B2M (beta-2-microglobulin): confidence 4, AmyCo
- CXCR4 (C-X-C motif chemokine receptor 4): confidence 5, MedlinePlus
- MYD88 (MYD88 innate immune signal transduction adaptor): confidence 5, MedlinePlus
- SAA1 (serum amyloid A1): confidence 4, AmyCo
- SAA2 (serum amyloid A2): confidence 4, AmyCo

Term: lymphoplasmacytic lymphoma
A B-cell lymphoma characterized by the accumulation of monoclonal cells in the bone marrow and peripheral lymphoid tissues, and associated with the production of serum immunoglobulin M (IgM) monoclonal protein.
Identifier: DOID:0060901
Synonyms: familial Waldenstrom's macroglobulinaemia; familial Waldenstrom macroglobulinaemia; familial Waldenstrom macroglobulinemia; familial Waldenstroms macroglobulinaemia; immunocytoma; lymphoplasmacytic lymphoma with IgM gammopathy
Parent terms: is a lymphoproliferative syndrome; is a vascular hemostatic disease; is a plasma cell neoplasm; is a B-cell lymphoma; is a Paraproteinemias; is a macroglobulinemia
